# AKT3

Organism: Homo sapiens
Source: Harmonizome dataset KEA Substrates of Kinases
Set type: kinase
Association: substrate-kinase associations from low-throughput or high-throughput phosphoproteomics data
Measurement: association by data aggregation

v-akt murine thymoma viral oncogene homolog 3. The protein encoded by this gene is a member of the AKT, also called PKB, serine/threonine protein kinase family. AKT kinases are known to be regulators of cell signaling in response to insulin and growth factors. They are involved in a wide variety of biological processes including cell proliferation, differentiation, apoptosis, tumorigenesis, as well as glycogen synthesis and glucose uptake. This kinase has been shown to be stimulated by platelet-derived growth factor (PDGF), insulin, and insulin-like growth factor 1 (IGF1). Alternatively splice transcript variants encoding distinct isoforms have been described. [provided by RefSeq, Jul 2008] (NCBI Entrez Gene Database, 10000)

Genes (7):
- AGO2 (argonaute RISC catalytic component 2)
- BRAF (B-Raf proto-oncogene, serine/threonine kinase)
- PRKCD (protein kinase C delta)
- TBX3 (T-box transcription factor 3)
- PDPK1 (3-phosphoinositide dependent protein kinase 1)
- PDK1 (pyruvate dehydrogenase kinase 1)
- PRKCZ (protein kinase C zeta)

Link: http://www.ncbi.nlm.nih.gov/gene/10000
